Inh L1-3 Vip Fndc1 (id:289)
Homo sapiens, Enrichr library HuBMAP ASCT plus B augmented w RNAseq Coexpression

Set type: marker genes of a cell type
Resource: https://hubmapconsortium.github.io/ccf-asct-reporter/

Genes (101):
- SRRM4 (serine/arginine repetitive matrix 4)
- CPLX2 (complexin 2)
- RIMBP2 (RIMS binding protein 2)
- NCAN (neurocan)
- TMEM132D (transmembrane protein 132D)
- PTPN5 (protein tyrosine phosphatase non-receptor type 5)
- CAMKV (CaM kinase like vesicle associated)
- RTN1 (reticulon 1)
- CHGA (chromogranin A)
- LRRN1 (leucine rich repeat neuronal 1)
- CNKSR2 (connector enhancer of kinase suppressor of Ras 2)
- GRIA2 (glutamate ionotropic receptor AMPA type subunit 2)
- NXPH1 (neurexophilin 1)
- ACTL6B (actin like 6B)
- CNR1 (cannabinoid receptor 1)
- AMER2 (APC membrane recruitment protein 2)
- CTNNA2 (catenin alpha 2)
- CTNND2 (catenin delta 2)
- GRM3 (glutamate metabotropic receptor 3)
- ASTN1 (astrotactin 1)
- LOC101928842 (uncharacterized LOC101928842)
- TMEM196 (transmembrane protein 196)
- PSD2 (pleckstrin and Sec7 domain containing 2)
- LRRTM1 (leucine rich repeat transmembrane neuronal 1)
- MCF2L (MCF.2 cell line derived transforming sequence like)
- GRIA4 (glutamate ionotropic receptor AMPA type subunit 4)
- CA10 (carbonic anhydrase 10 (inactive))
- KIF5C (kinesin family member 5C)
- KHDRBS2 (KH RNA binding domain containing, signal transduction associated 2)
- SEZ6L (seizure related 6 homolog like)
- GALNT8 (polypeptide N-acetylgalactosaminyltransferase 8)
- PLP1 (proteolipid protein 1)
- PDZD4 (PDZ domain containing 4)
- KCNK10 (potassium two pore domain channel subfamily K member 10)
- CD200 (CD200 molecule)
- ADGRB3 (adhesion G protein-coupled receptor B3)
- CLVS2 (clavesin 2)
- CRB2 (crumbs cell polarity complex component 2)
- JAKMIP2 (janus kinase and microtubule interacting protein 2)
- KCNH8 (potassium voltage-gated channel subfamily H member 8)
- SYNPR (synaptoporin)
- SCG3 (secretogranin III)
- OLFM3 (olfactomedin 3)
- BEND5 (BEN domain containing 5)
- XKR7 (XK related 7)
- CADPS (calcium dependent secretion activator)
- NETO1 (neuropilin and tolloid like 1)
- CELF3 (CUGBP Elav-like family member 3)
- PAK5 (p21 (RAC1) activated kinase 5)
- GNAO1 (G protein subunit alpha o1)
- CNTNAP2 (contactin associated protein 2)
- PPP2R2B (protein phosphatase 2 regulatory subunit Bbeta)
- STMN4 (stathmin 4)
- SLIT1 (slit guidance ligand 1)
- TMEM151B (transmembrane protein 151B)
- VSTM2A (V-set and transmembrane domain containing 2A)
- ELAVL4 (ELAV like RNA binding protein 4)
- RAB3C (RAB3C, member RAS oncogene family)
- KLHDC8A (kelch domain containing 8A)
- CACNA1B (calcium voltage-gated channel subunit alpha1 B)
- B3GAT1 (beta-1,3-glucuronyltransferase 1)
- VSTM2B (V-set and transmembrane domain containing 2B)
- RUNDC3A (RUN domain containing 3A)
- ATP8A1 (ATPase phospholipid transporting 8A1)
- PCDH8 (protocadherin 8)
- DTX1 (deltex E3 ubiquitin ligase 1)
- CADM2 (cell adhesion molecule 2)
- RALGPS1 (Ral GEF with PH domain and SH3 binding motif 1)
- PNMA3 (PNMA family member 3)
- SCN3A (sodium voltage-gated channel alpha subunit 3)
- DCX (doublecortin)
- MYT1 (myelin transcription factor 1)
- NLGN3 (neuroligin 3)
- NELL2 (neural EGFL like 2)
- CACNA1E (calcium voltage-gated channel subunit alpha1 E)
- SORCS3 (sortilin related VPS10 domain containing receptor 3)
- STMN2 (stathmin 2)
- SYT4 (synaptotagmin 4)
- CNTN2 (contactin 2)
- CARMIL3 (capping protein regulator and myosin 1 linker 3)
- CNTNAP5 (contactin associated protein family member 5)
- NRXN1 (neurexin 1)
- JPH4 (junctophilin 4)
- SNAP91 (synaptosome associated protein 91)
- RIC3 (RIC3 acetylcholine receptor chaperone)
- DPP10 (dipeptidyl peptidase like 10)
- KCNJ9 (potassium inwardly rectifying channel subfamily J member 9)
- SEMA6A (semaphorin 6A)
- ELAVL3 (ELAV like RNA binding protein 3)
- GPM6B (glycoprotein M6B)
- GDAP1L1 (ganglioside induced differentiation associated protein 1 like 1)
- GRIK3 (glutamate ionotropic receptor kainate type subunit 3)
- ST8SIA3 (ST8 alpha-N-acetyl-neuraminide alpha-2,8-sialyltransferase 3)
- CHRNB2 (cholinergic receptor nicotinic beta 2 subunit)
- KCNA2 (potassium voltage-gated channel subfamily A member 2)
- RUFY3 (RUN and FYVE domain containing 3)
- TCEAL2 (transcription elongation factor A like 2)
- TCEAL5 (transcription elongation factor A like 5)
- SLAIN1 (SLAIN family member 1)
- SLC17A6 (solute carrier family 17 member 6)
- FXYD6 (FXYD domain containing ion transport regulator 6)
